# protein-lysine N-methyltransferase activity

Organism: Homo sapiens
Source: miEAA, miRPathDB GO Molecular function mature

microRNAs (11):
hsa-miR-5585-3p, hsa-miR-28-5p, hsa-miR-346, hsa-miR-3184-5p, hsa-miR-214-3p, hsa-miR-6730-3p, hsa-miR-6746-3p, hsa-miR-708-5p, hsa-miR-27a-3p, hsa-miR-186-5p, hsa-miR-615-3p
